cataract 16 multiple types
Homo sapiens, Alliance of Genome Resources disease annotations

A cataract that has material basis in heterozygous or homozygous mutation in the CRYAB gene on chromosome 11q.

Identifier: DOID:0110250
Synonyms: CATARACT, CONGENITAL LAMELLAR; CTRCT16
Parent terms: is a autosomal dominant disease; is a autosomal recessive disease; is a cataract
Evidence codes: IAGP association of genotype and phenotype; IEA electronic annotation

Associated genes (1):
- CRYAB (crystallin alpha B): implicated, IAGP | implicated via orthology, IEA based on Cryab (Mmu)
